Organism: Homo sapiens
Source: DIANA-TarBase v9 (part 2 of 3)

Targets supported by HITS-CLIP, continued:
RCSD1, RDH10, RDH11, RECQL, REEP2, RELA, RELCH, REPS1, REPS2, RET, RETREG1, REXO4, RFC5, RFFL, RFTN2, RFWD3, RFX5, RFXAP, RGCC, RGL1, RGMA, RGPD6, RGPD8, RGS12, RGS17,
RGS4, RGS5, RGS7, RGS7BP, RHBDD1, RHBDF1, RHBDL3, RHOA, RHOBTB2, RHOBTB3, RHOC, RHOJ, RHOT2, RIC3, RIC8B, RIDA, RIMKLA, RIMS3, RIMS4, RIN2, RING1, RINL, RINT1, RIOK2, RIOX1,
RIT1, RIT2, RITA1, RLIG1, RMI1, RMND1, RMND5B, RNASE4, RNF103-CHMP3, RNF114, RNF128, RNF13, RNF130, RNF14, RNF144A, RNF144B, RNF146, RNF152, RNF168, RNF170, RNF180, RNF182, RNF2, RNF217, RNF228,
RNF24, RNF31, RNGTT, RNPC3, ROBO2, ROCK1, ROGDI, ROR1, RORB, RP2, RPAP3, RPGRIP1L, RPL10A, RPL11, RPL12, RPL26, RPL36A-HNRNPH2, RPL37A, RPL7L1, RPN2, RPP25L, RPP40, RPRD1A, RPRD2, RPRM,
RPS10, RPS17, RPS3, RPS6KA6, RPS7, RPSA, RRAGB, RRAGC, RRBP1, RRP1, RSAD1, RSAD2, RSBN1, RSC1A1, RSL1D1, RSL24D1, RSPH3, RSPO3, RSRC1, RSRP1, RTBDN, RTCA, RTCB, RTKN, RTL10,
RTN1, RTN4IP1, RTN4RL1, RUBCNL, RUFY1, RUFY3, RUNDC3B, RUNX1T1, RUSC2, RUSF1, RWDD2A, RWDD2B, RWDD4, RXYLT1, RYR1, RYR2, S100A4, SAAL1, SACK1B, SACM1L, SALL1, SAMD4A, SAMD9, SAR1A, SARS2,
SCAI, SCAMP5, SCCPDH, SCD5, SCFD2, SCG2, SCG3, SCHIP1, SCIN, SCLT1, SCML2, SCN1A, SCN2A, SCN3B, SCN5A, SCN8A, SCN9A, SCOC, SCP2, SCRG1, SCRN1, SCRT1, SCRT2, SDAD1, SDC4,
SDCCAG8, SDHA, SDHD, SDR16C5, SEC22C, SEC23B, SEC23IP, SEC31A, SEC62, SEC63, SEH1L, SEL1L, SEL1L3, SELENOP, SELENOT, SELENOW, SEMA3C, SEMA3E, SEMA4A, SEMA4F, SEMA5A, SENP3-EIF4A1, SENP7, SENP8, SEPHS2,
SEPSECS, SEPTIN10, SEPTIN4, SEPTIN6, SEPTIN7, SERAC1, SERPINA3, SERPINB6, SERPINB9, SERPINE2, SERPINF1, SERPINI1, SERTAD4, SETBP1, SETD3, SETD6, SETDB2, SEZ6, SEZ6L, SF3B5, SFMBT1, SFR1, SFRP1, SFRP2, SFXN3,
SGCG, SGK3, SGO2, SGPP1, SGPP2, SGSM3, SGTB, SH2B1, SH2B3, SH3BGRL2, SH3BGRL3, SH3GL3, SH3GLB2, SH3RF2, SHANK1, SHANK2, SHARPIN, SHB, SHC3, SHC4, SHCBP1, SHH, SHISA2, SHISA6, SHLD3,
SHPRH, SHQ1, SHROOM4, SHTN1, SIAH1, SIGLEC10, SIK2, SIK3, SIM1, SIMC1, SIN3B, SIPA1L2, SIPA1L3, SIRAL1, SIX5, SKA2, SKAP2, SKIC2, SKIC8, SLAIN1, SLC12A4, SLC12A7, SLC15A2, SLC16A14, SLC17A5,
SLC17A6, SLC19A3, SLC1A2, SLC1A3, SLC1A4, SLC20A1, SLC22A23, SLC22A5, SLC23A2, SLC24A2, SLC24A3, SLC24A4, SLC25A1, SLC25A15, SLC25A19, SLC25A23, SLC25A26, SLC25A27, SLC25A40, SLC25A42, SLC25A45, SLC25A46, SLC25A5, SLC26A2, SLC26A4,
SLC26A9, SLC29A4, SLC2A13, SLC2A3, SLC2A4, SLC30A5, SLC30A9, SLC35A3, SLC35B2, SLC35B4, SLC35F1, SLC35F2, SLC35F3, SLC36A1, SLC37A2, SLC38A11, SLC38A12, SLC38A3, SLC38A4, SLC38A7, SLC39A1, SLC40A1, SLC41A2, SLC43A2, SLC43A3,
SLC44A1, SLC44A5, SLC46A3, SLC4A10, SLC4A11, SLC4A1AP, SLC4A4, SLC4A8, SLC5A1, SLC5A11, SLC66A1, SLC67A2, SLC6A1, SLC6A11, SLC6A15, SLC6A17, SLC7A10, SLC7A14, SLC7A6OS, SLC7A8, SLC8A1, SLC9A1, SLC9A2, SLC9A6, SLC9A8,
SLC9D1, SLCO1A2, SLCO3A1, SLCO5A1, SLF1, SLF2, SLIT1, SLIT2, SLITRK1, SLITRK3, SLITRK4, SLITRK5, SMAD4, SMAP1, SMARCA1, SMC6, SMG5, SMG8, SMIM10L3, SMIM17, SMIM18, SMIM19, SMIM43, SMIM45, SMIM48,
SMIM8, SMPD1, SMPD2, SMU1, SNCA, SNCG, SNIP1, SNN, SNRNP25, SNRNP27, SNRPB, SNRPB2, SNTA1, SNTB1, SNTG1, SNX10, SNX13, SNX16, SNX25, SNX27, SNX30, SNX4, SNX5, SNX6, SNX7,
SOCS1, SOCS3, SORBS1, SORBS2, SORBS3, SORCS3, SOS2, SOSTDC1, SOWAHA, SOWAHB, SOX10, SOX13, SOX2, SOX21, SOX3, SOX7, SP100, SP110, SP2, SP4, SP8, SPARC, SPATA32, SPATA6, SPATA7,
SPDEF, SPDL1, SPECC1, SPECC1L-ADORA2A, SPEF2, SPG11, SPG21, SPHKAP, SPICE1, SPIN1, SPIN4, SPINK1, SPIRE1, SPN, SPOCK1, SPOCK2, SPOCK3, SPON1, SPOP, SPOUT1, SPRED3, SPRING1, SPRN, SPRY1, SPRYD4,
SPSB1, SPTAN1, SPTB, SPTBN4, SPTLC1, SPTLC3, SQOR, SRD5A1, SREK1IP1, SRF, SRGAP3, SRP54, SRP72, SRPX, SRR, SRRD, SRRM3, SRRM4, SRSF12, SRSF4, SRXN1, SSBP2, SSBP3, SSR3, SSR4,
SSTR2, ST13, ST18, ST3GAL5, ST3GAL6, ST6GAL1, ST6GAL2, ST6GALNAC3, ST6GALNAC5, ST8SIA2, ST8SIA3, ST8SIA6, STAB1, STAC2, STAM, STAM2, STAMBP, STAP2, STAR, STARD10, STARD3, STARD3NL, STAT4, STAT5B, STAU2,
STC1, STEAP2, STIM2, STIMATE, STIMATE-MUSTN1, STK17A, STK25, STK3, STK31, STK33, STK36, STK38, STMN2, STON1, STON2, STRADA, STRBP, STUM, STX16-NPEPL1, STX18, STX1B, STX2, STX4, STX7, STXBP4,
STXBP5L, STXBP6, STYXL1, SUCLA2, SUCLG1, SUGP2, SULF1, SULT4A1, SUMO1, SUPT20H, SUPT5H, SURF6, SUSD2, SUV39H1, SUZ12, SV2A, SV2B, SVOP, SWT1, SYAP1, SYCE1, SYCE3, SYCP2, SYDE1, SYK,
SYN1, SYNE1, SYNGR3, SYNJ1, SYNPO2, SYNPR, SYNRG, SYS1-DBNDD2, SYT11, SYT13, SYT14, SYT16, SYT5, SYTL2, SYTL5, TAB3, TACC2, TACR1, TADA2A, TADA3, TAF10, TAF15, TAF1C, TAF4B, TAF8,
TAF9B, TAFA1, TAFA2, TAMALIN, TANC1, TANGO6, TAOK3, TAPT1, TARS2, TARS3, TAS2R13, TAS2R30, TASL, TASP1, TBC1D1, TBC1D10B, TBC1D14, TBC1D16, TBC1D19, TBC1D24, TBC1D25, TBC1D30, TBC1D32, TBC1D8B, TBC1D9,
TBCA, TBCE, TBCK, TBK1, TBL1X, TBL2, TBP, TBPL1, TBR1, TBX18, TBX2, TCEAL7, TCEAL9, TCF12, TCF7, TCFL5, TCIRG1, TCN2, TCP11L1, TCTA, TCTN1, TDP2, TDRD1, TDRD6, TDRP,
TECPR2, TECRL, TEF, TEK, TENM1, TENM2, TENM3, TENM4, TENT4B, TERF2IP, TESPA1, TEX12, TEX2, TF, TFAP2C, TFAP2E, TFB1M, TFB2M, TFDP1, TFE3, TFEB, TFIP11, TFPI2, TGFA, TGFB1I1,
TGFBRAP1, TGIF1, TGIF2-RAB5IF, TGS1, THADA, THAP10, THAP12, THAP2, THAP3, THAP7, THBS2, THEM4, THEMIS, THG1L, THNSL1, THOC1, THSD1, THSD4, THSD7A, THUMPD2, TIA1, TIAL1, TIAM2, TIFA, TIGAR,
TIGD1, TIGD4, TIGD6, TIMM21, TIMM29, TIMM8A, TIMM9, TIMMDC1, TIMP1, TIMP2, TIMP3, TIPE1, TIPIN, TIPRL, TIRAP, TJAP1, TLCD3A, TLCD4, TLCD4-RWDD3, TLE4, TLE5, TLR2, TLR3, TLR4, TLR6,
TM2D2, TM6SF1, TMA7, TMC7, TMED1, TMED2, TMED8, TMEFF2, TMEM106A, TMEM106C, TMEM108, TMEM117, TMEM126A, TMEM126B, TMEM132A, TMEM132B, TMEM132C, TMEM135, TMEM144, TMEM14A, TMEM150C, TMEM154, TMEM156, TMEM161B, TMEM164,
TMEM167A, TMEM167B, TMEM168, TMEM170B, TMEM178A, TMEM18, TMEM181, TMEM184A, TMEM184C, TMEM196, TMEM200A, TMEM204, TMEM209, TMEM214, TMEM231, TMEM233, TMEM240, TMEM243, TMEM254, TMEM260, TMEM265, TMEM271, TMEM41B, TMEM43, TMEM45A,
TMEM47, TMEM50A, TMEM53, TMEM59, TMEM59L, TMEM60, TMEM62, TMEM64, TMEM65, TMEM69, TMEM87B, TMEM8B, TMEM97, TMLHE, TMOD1, TMOD2, TMSB10, TMTC1, TMUB2, TMX1, TMX2-CTNND1, TMX4, TNC, TNFRSF11A, TNFRSF11B,
TNFSF10, TNFSF15, TNFSF9, TNNI3K, TNNT2, TNR, TNS2, TNS3, TOE1, TOGARAM1, TOM1, TOX, TP53BP2, TP53INP2, TP53RK, TPBG, TPCN2, TPD52L2, TPGS1, TPK1, TPPP, TPTE, TRAF3, TRAF5, TRAFD1,
TRANK1, TRAPPC10, TRAPPC11, TRAPPC12, TRAPPC14, TRAPPC2, TRAPPC2B, TRAPPC3, TRAPPC8, TRAPPC9, TRDN, TRERF1, TRHDE, TRIB2, TRIL, TRIM14, TRIM16, TRIM23, TRIM26, TRIM28, TRIM32, TRIM33, TRIM37, TRIM39, TRIM45,
TRIM47, TRIM56, TRIM59-IFT80, TRIM63, TRIP13, TRIP4, TRMT11, TRMT13, TRMT1L, TRMT2B, TRMT5, TRMU, TRNT1, TRPC1, TRPC3, TRPC4, TRPC4AP, TRPM2, TRPM3, TRPM6, TRPM7, TRPV2, TRUB1, TSC2, TSC22D1,
TSC22D3, TSEN2, TSEN34, TSG101, TSHZ1, TSHZ2, TSNAX, TSNAX-DISC1, TSPAN11, TSPAN13, TSPAN4, TSPAN5, TSPAN6, TSPAN7, TSPAN9, TSPYL5, TSR2, TSTD2, TTC1, TTC14, TTC19, TTC21B, TTC27, TTC28, TTC29,
TTC3, TTC32, TTC39B, TTC8, TTC9, TTF1, TTLL11, TTLL5, TTLL9, TTN, TTYH2, TUBA1A, TUBE1, TUBG1, TUBG2, TUBGCP2, TUBGCP3, TUBGCP5, TUBGCP6, TVP23C-CDRT4, TWSG1, TXLNG, TXN, TXNDC15, TXNDC16,
TXNDC17, TXNRD3, TYW1, TYW3, U2AF1, UAP1, UBA2, UBA3, UBA5, UBALD2, UBAP2, UBAP2L, UBE2A, UBE2D4, UBE2I, UBE2J1, UBE2J2, UBE2L5, UBE2QL1, UBE2R2, UBE2V1, UBE3D, UBFD1, UBL3, UBL7,
UBR1, UBR2, UBTF, UBXN4, UBXN6, UCHL5, UEVLD, UFL1, UGGT2, UGP2, UGT8, ULK2, UMPS, UNC119, UNC119B, UNC13B, UNC13C, UNC13D, UNC50, UNC5A, UNC5B, UNC5C, UNC79, UNC80, UPB1,
UPF1, UPRT, UQCRC1, UQCRH, UQCRHL, USB1, USF2, USO1, USP12, USP13, USP28, USP30, USP32, USP35, USP36, USP42, USP45, USP49, USP54, USP6NL, USP9Y, UTP14C, UTP15, UTP25, UTP6,
UVRAG, VAMP1, VAMP3, VAMP4, VAPA, VASH1, VASH2, VASN, VAT1L, VAV2, VCAM1, VCAN, VCPIP1, VCPKMT, VEZF1, VIP, VMA12, VMP1, VNN1, VPS11, VPS26B, VPS28, VPS33A, VPS33B, VPS35L,
VPS37A, VPS37B, VPS39, VPS41, VPS4B, VPS53, VPS72, VRK2, VRK3, VSIG1, VSIG10, VSNL1, VTI1A, VTI1B, VWA5A, VWA8, VWC2, VWDE, VWF, VXN, WASF2, WASF3, WASHC2A, WASHC2C, WBP4,
WDFY1, WDFY2, WDR11, WDR19, WDR31, WDR35, WDR47, WDR5, WDR59, WDR89, WDR91, WDSUB1, WIPF1, WNK3, WNT10B, WNT3, WRN, WRNIP1, WT1, WWOX, WWP2, XBP1, XIRP2, XK, XKR4,
XKR8, XPNPEP1, XPNPEP3, XPO6, XRCC1, XRCC2, XRN2, XTBD1, XXYLT1, XYLT2, YEATS2, YEATS4, YIF1A, YIPF1, YIPF5, YIPF6, YPEL1, YPEL4, YPEL5, YTHDC2, YY1AP1, ZBED11, ZBED8, ZBTB1, ZBTB16,
ZBTB2, ZBTB21, ZBTB24, ZBTB26, ZBTB34, ZBTB47, ZBTB5, ZBTB6, ZBTB8A, ZC3H11A, ZC3H11C, ZC3H13, ZC3H4, ZC3H6, ZC3H8, ZC3HC1, ZCCHC10, ZCCHC4, ZCCHC8, ZCCHC9, ZCRB1, ZCWPW2, ZDBF2, ZDHHC14, ZDHHC16,
ZDHHC17, ZDHHC2, ZDHHC21, ZDHHC22, ZDHHC4, ZDHHC9, ZEB2, ZFAND4, ZFAND5, ZFAND6, ZFP1, ZFP3, ZFP91-CNTF, ZFY, ZFYVE1, ZFYVE16, ZFYVE27, ZGPAT, ZHX1-C8orf76, ZIC4, ZKSCAN3, ZKSCAN5, ZKSCAN8, ZKSCAN8P1, ZMIZ1,
ZMYM3, ZMYM4, ZMYND11, ZMYND19, ZMYND8, ZNF14, ZNF140, ZNF141, ZNF142, ZNF143, ZNF146, ZNF181, ZNF212, ZNF215, ZNF22, ZNF222, ZNF223, ZNF230, ZNF25, ZNF251, ZNF253, ZNF254, ZNF26, ZNF266, ZNF275,
ZNF277, ZNF280D, ZNF283, ZNF286A, ZNF287, ZNF3, ZNF300, ZNF302, ZNF304, ZNF322, ZNF324B, ZNF326, ZNF337, ZNF34, ZNF343, ZNF35, ZNF354B, ZNF354C, ZNF365, ZNF367, ZNF382, ZNF383, ZNF385B, ZNF398, ZNF407,
ZNF408, ZNF423, ZNF433, ZNF436, ZNF438, ZNF441, ZNF442, ZNF468, ZNF483, ZNF486, ZNF493, ZNF500, ZNF503, ZNF506, ZNF507, ZNF510, ZNF513, ZNF521, ZNF526, ZNF527, ZNF528, ZNF532, ZNF536, ZNF540, ZNF548,
ZNF569, ZNF570, ZNF587, ZNF587B, ZNF594, ZNF595, ZNF608, ZNF624, ZNF638, ZNF641, ZNF648, ZNF652, ZNF667, ZNF669, ZNF687, ZNF697, ZNF699, ZNF70, ZNF700, ZNF704, ZNF710, ZNF721, ZNF736, ZNF740, ZNF746,
ZNF766, ZNF778, ZNF780A, ZNF791, ZNF804B, ZNF813, ZNF816-ZNF321P, ZNF84, ZNF845, ZNF852, ZNF860, ZNF865, ZNF880, ZNF883, ZNF888, ZNF891, ZNRF2, ZRANB2, ZRANB3, ZSWIM1, ZSWIM3, ZWILCH, ZXDB

Targets supported by HITS-CLIP, Immunohistochemistry, Luciferase Reporter Assay, Western Blot (1):
- ESR1 (estrogen receptor 1)

Targets supported by HITS-CLIP, Luciferase Reporter Assay (1):
ABCA1

Targets supported by HITS-CLIP, Luciferase Reporter Assay, Microarrays, PAR-CLIP (2):
- EZH2 (enhancer of zeste 2 polycomb repressive complex 2 subunit)
- TET1 (tet methylcytosine dioxygenase 1)

Targets supported by HITS-CLIP, Luciferase Reporter Assay, Microarrays, PAR-CLIP, Western Blot, qPCR (1):
PDHX

Targets supported by HITS-CLIP, Luciferase Reporter Assay, Microarrays, Western Blot (1):
FGF9

Targets supported by HITS-CLIP, Luciferase Reporter Assay, Microarrays, Western Blot, qPCR (1):
WNT5A

Targets supported by HITS-CLIP, Luciferase Reporter Assay, PAR-CLIP (10):
- CHEK1 (checkpoint kinase 1)
- CPEB2 (cytoplasmic polyadenylation element binding protein 2)
- CPEB3 (cytoplasmic polyadenylation element binding protein 3)
- GDAP1 (ganglioside induced differentiation associated protein 1)
- HMGA1 (high mobility group AT-hook 1)
- MAP3K2 (mitogen-activated protein kinase kinase kinase 2)
- PLAG1 (PLAG1 zinc finger)
- PTEN (phosphatase and tensin homolog)
- SMAD1 (SMAD family member 1)
- TET2 (tet methylcytosine dioxygenase 2)

Targets supported by HITS-CLIP, Luciferase Reporter Assay, PAR-CLIP, Western Blot, qCLASH (2):
CCNE1, CDK6

Targets supported by HITS-CLIP, Luciferase Reporter Assay, PAR-CLIP, qCLASH (3):
HMGA2 ARL4C CPEB4

Targets supported by HITS-CLIP, Microarrays (153):
ABCB10, AK6, AKR1A1, ALDH5A1, AMOTL2, ARMCX2, ARNT2, ASPRV1, AURKA, BACE2, BLM, BMP7, BRIP1, BUB1, BUB1B, BUD13, C17orf58, C6orf136, C9orf40, CABLES2, CASQ2, CCDC158, CDKN3, CENPK, CEP135,
CEP152, COL4A2, COMMD8, CPA2, CPB1, DDX52, DDX55, DEPDC1, DIS3L, DISC1, DMC1, DSN1, EFEMP1, ENOX1, ERMN, EXO1, FAM219A, FANCB, FANCI, FBXL4, FNDC1, GALNT14, GK5, GNB4, GPAT3,
GPD2, GREB1, GRSF1, HASPIN, HAUS6, HEATR3, HECTD3, HINT3, HSD17B6, HTR1B, IPO9, IRAG2, IRF2, KIF11, KIF18A, KIF18B, KIF21B, KLHL2, KMT5A, LRP2BP, LRRC55, MAP3K21, MCM8, MID1IP1, MOB3B,
MTX2, MYBL1, MZT1, NAF1, NCAPG2, NDC80, NEK4, NSUN4, PALS2, PAQR8, PASK, PCDHAC2, PCDHB8, PFKFB3, PHYH, PKN3, PLGRKT, PLK4, POLE2, POLK, PPP2R3C, PRPS2, PRXL2C, PTPN18, PTPRT,
RAB33A, RAD54L, RASGRP1, RFC4, RIMS2, RNASEH2B, RNF149, RPGR, RSBN1L, RUSC1, SALL4, SCAPER, SEC22B, SEC24D, SETD1A, SHISA9, SHISAL1, SHROOM2, SLC12A8, SLC16A4, SLC6A12, SLC9A9, SLMAP, SMAD7, SMG6,
SORL1, SPAG1, SRGAP2C, SS18L1, ST6GALNAC2, STAG1, STEEP1, STRIP2, SYNE3, TAF1B, TAF5, TCERG1, TEAD1, TERF1, TLNRD1, TMEM120B, TMEM229B, TRAK2, TTC39C, UBASH3B, UBE2E2, WDHD1, WDR17, ZNF257, ZNF324,
ZNF541, ZNF662, ZNF749

Targets supported by HITS-CLIP, Microarrays, PAR-CLIP (150):
ABHD17C, ABHD8, ADAM17, ADCY3, AGPAT5, ALG14, ARHGAP11A, ARPC3, ATPAF1, BAG4, BAMBI, BARD1, BCOR, BID, BLOC1S2, BRCA1, BSN, C18orf54, CCDC28A, CCDC6, CCNB1, CDC20, CDC37L1, CDCA2, CDCA3,
CDCA8, CDK8, CENPF, CEP55, CEP76, CHAF1A, CIP2A, CLSTN3, CREBL2, DEPDC1B, DICER1, DLGAP5, DPYSL2, EAF1, EIF2S1, EXOC8, EXOSC8, FAM217B, FAM78A, FBXL19, FEN1, FHDC1, FKTN, FLVCR1, FN3KRP,
FOXM1, GMCL1, GMNN, GNAL, GNPNAT1, GPR180, HES1, HIVEP1, HMGCS1, HP1BP3, INTS2, KIF14, KIF4A, KLHL42, KNSTRN, KPNB1, LETM1, LNX2, LONP1, LSM11, LYPD3, MAD2L1, MAP7D2, MASTL, MCM6,
MKI67, MSMO1, MYSM1, NCAPD3, NCAPH, NCEH1, NDST1, NEMP1, NFATC2IP, NSD2, NUDT19, NUP54, ORC1, ORC6, OSBPL11, PBK, PCNA, PDE4A, PGM2, PHACTR4, PIK3C2B, PLAGL1, PODXL, POLQ, POLR3G,
PPP2R5A, PRDM1, PRIM1, PRKCD, PSMC3IP, RAB21, RAD54B, REEP1, RFK, RHOQ, RNF220, RPIA, RSPRY1, S100PBP, SBNO1, SDC1, SESTD1, SFXN1, SKI, SLC7A11, SMC2, SMCO4, SPTBN1, STIL, STK39,
STXBP1, SUV39H2, SYDE2, TAF13, TBC1D15, THAP1, TIMM17A, TMEM201, TMEM263, TMPO, TOPBP1, TROAP, TTK, TTLL7, TUBB2A, UBP1, UBR3, UNKL, VHL, WASF1, WWC2, ZDHHC20, ZDHHC6, ZFP69, ZNF484

Targets supported by HITS-CLIP, Microarrays, PAR-CLIP, qCLASH (18):
SF3A3, MTPN, SERBP1, MTMR4, SLC38A2, CPOX, HELLS, VLDLR, NCAPD2, SLC19A2, ARL6IP6, REEP4, DTD2, E2F7, CHAC1, DUSP5, ARF6, DCBLD2

Targets supported by HITS-CLIP, Microarrays, qCLASH (4):
CHORDC1, NUS1, APMAP, BNIP1

Targets supported by HITS-CLIP, PAR-CLIP (2964):
A2M, AARD, AARS1, AASDHPPT, ABCA2, ABCB8, ABCB9, ABCC5, ABCD3, ABCE1, ABCF2, ABHD12, ABHD18, ABHD2, ABHD4, ABHD5, ABI1, ABLIM1, ABRACL, ABRAXAS2, ACAA2, ACACA, ACACB, ACAP2, ACAP3,
ACBD5, ACE2, ACER3, ACO2, ACOT8, ACSL1, ACSL3, ACSL4, ACTB, ACTN4, ACTR3, ACVR1C, ACVR2A, ACVR2B, ACYP2, ADAM10, ADAM9, ADAR, ADCY1, ADCY6, ADCY9, ADD1, ADGRA3, ADGRL1, ADGRL3,
ADI1, ADIPOR1, ADIPOR2, ADISSP, ADK, ADNP, ADNP2, ADORA2B, ADRB2, ADRM1, ADSL, ADSS2, AEN, AFAP1, AFDN, AFF1, AFF4, AFG3L2, AFTPH, AGAP1, AGAP2, AGL, AGO1, AGO3, AGPAT3,
AGPS, AGRN, AHCTF1, AHDC1, AHNAK, AHNAK2, AHSA1, AIF1L, AIMP1, AJUBA, AK3, AKAP1, AKAP10, AKAP11, AKAP12, AKAP17A, AKAP9, AKIRIN1, AKT1, ALAS1, ALCAM, ALDH18A1, ALDH3A2, ALG10B, ALG5,
ALG9, ALKBH8, ALMS1, ALPK3, AMBRA1, AMD1, AMER1, AMFR, AMMECR1L, AMPD2, ANAPC16, ANAPC7, ANKFY1, ANKIB1, ANKRD10, ANKRD11, ANKRD12, ANKRD13A, ANKRD17, ANKRD28, ANKRD33B, ANKRD40, ANKRD44, ANKRD46, ANKRD50,
ANO6, ANP32A, ANP32E, ANPEP, ANTXR1, ANXA1, ANXA7, AP1B1, AP1G1, AP1M1, AP2B1, AP2M1, AP3D1, AP3M1, AP4E1, AP5M1, APC, APEX1, APLP2, APP, APPBP2, APPL1, APPL2, AQR, AR,
ARAP2, ARB2A, ARCN1, ARF1, ARF3, ARF4, ARFGAP2, ARFGEF1, ARFGEF2, ARFIP1, ARFIP2, ARHGAP1, ARHGAP12, ARHGAP17, ARHGAP19, ARHGAP29, ARHGAP32, ARHGAP35, ARHGAP5, ARHGEF12, ARHGEF17, ARID1A, ARID2, ARID3A, ARID4A,
ARID4B, ARIH2, ARK2N, ARL2BP, ARL3, ARL4A, ARL5A, ARL5B, ARL6IP1, ARL8B, ARMC1, ARPC5, ARRB1, ARRDC3, ASAP1, ASB6, ASCC3, ASH1L, ASNS, ASNSD1, ASPH, ASPM, ASXL1, ASXL2, ATAD1,
ATAD2, ATAD5, ATE1, ATF4, ATF5, ATF7IP, ATF7IP2, ATG101, ATG3, ATIC, ATL2, ATL3, ATM, ATMIN, ATP10D, ATP11A, ATP11B, ATP13A1, ATP1A1, ATP2A2, ATP2B1, ATP2C1, ATP5F1A, ATP5MJ, ATP5MK,
ATP5PF, ATP6AP1, ATP6V0E1, ATP6V1A, ATP6V1B2, ATP6V1G1, ATP8B1, ATP9B, ATRN, ATRX, ATXN10, ATXN1L, ATXN2, ATXN2L, ATXN7L3, ATXN7L3B, AUP1, AUTS2, AVL9, AXIN2, AXL, AZI2, B4GALT1, B4GALT5, BACH1,
BAG1, BAG3, BAHCC1, BAHD1, BAIAP2L1, BAZ2A, BCAR3, BCAS3, BCAT1, BCCIP, BCL11A, BCL2L1, BCL7B, BCL9L, BCLAF1, BCLAF3, BCORL1, BDP1, BECN1, BEND7, BFAR, BHLHE22, BHLHE41, BICD1, BICD2,
BICRAL, BIRC6, BLTP3A, BLZF1, BMP2, BMPER, BMPR2, BNC2, BNIP2, BOD1, BPNT2, BPTF, BRAF, BRCA2, BRD10, BRD2, BRD4, BRD8, BROX, BRPF1, BRPF3, BRWD1, BRWD3, BTAF1, BTBD10,
BTBD3, BTBD6, BTBD7, BTF3L4, BTRC, BUB3, BZW2, C1GALT1, C21orf91, C22orf39, C2CD2, C2CD5, C5orf22, C6orf120, C9orf78, CAB39, CABIN1, CABLES1, CACNB1, CACNB4, CALM1, CALU, CAMK2N2, CAMKK2, CAMSAP1,
CAMSAP3, CAMTA1, CAMTA2, CAND1, CANT1, CANX, CAP1, CAPN15, CAPN2, CAPNS1, CAPRIN1, CAPZB, CARD10, CARM1, CASC3, CASP2, CASP3, CASZ1, CBL, CBLL1, CBX1, CBX3, CBX5, CCAR1, CCDC186,
CCDC50, CCDC59, CCDC71L, CCDC88A, CCDC93, CCDC97, CCNA2, CCNG1, CCNH, CCNI, CCNL2, CCNT1, CCNT2, CCP110, CCPG1, CCSAP, CCSER2, CCT5, CD164, CD2AP, CD46, CD47, CD48, CD59, CD82,
CD9, CD99L2, CDC123, CDC23, CDC25A, CDC25B, CDC40, CDC42, CDC42EP3, CDC50B, CDC5L, CDC73, CDCA4, CDCP1, CDH18, CDH2, CDH3, CDIP1, CDIPT, CDK1, CDK12, CDK16, CDK18, CDK19, CDK2,
CDK4, CDK7, CDKL5, CDKN1A, CDKN2AIP, CDS1, CDS2, CDV3, CEBPZ, CEBPZOS, CELF1, CELF2, CELSR2, CELSR3, CEMIP2, CENPN, CENPP, CEP104, CEP120, CEP192, CEP295, CEP350, CEP78, CEP85L, CEP95,
CEP97, CEPT1, CERK, CERS2, CERT1, CETN3, CFH, CFL2, CFLAR, CGGBP1, CHD3, CHD4, CHD6, CHD7, CHD8, CHD9, CHDH, CHERP, CHFR, CHIC1, CHIC2, CHKA, CHM, CHML, CHMP1A,
CHMP2B, CHMP4C, CHMP7, CHP1, CHRNB1, CHST3, CHTF8, CIC, CIPC, CIRBP, CKS2, CLASP1, CLCC1, CLCN3, CLINT1, CLIP1, CLK2, CLK3, CLMN, CLMP, CLN8, CLOCK, CLPTM1L, CLSPN, CLSTN1,
CLU, CLUH, CMAS, CMBL, CMC2, CMIP, CMTM6, CMTR2, CMYA5, CNBP, CNDP2, CNIH1, CNIH4, CNN3, CNOT1, CNOT12, CNOT2, CNOT4, CNOT6, CNOT7, CNOT8, CNPPD1, CNPY3, CNST, COASY,
COG1, COG3, COG4, COG7, COG8, COL12A1, COL1A2, COL6A1, COL6A2, COMMD10, COMMD3-BMI1, COMMD5, COPA, COPG1, COPS6, COQ9, CORO1C, COX10, COX6A1, COX8A, CPD, CPM, CPNE1, CPNE8, CPS1,
CPSF2, CPSF3, CPSF6, CPSF7, CPT2, CREB1, CREB3L2, CREBBP, CREBRF, CRIM1, CRNKL1, CRTAP, CRTC3, CRY2, CSDE1, CSE1L, CSNK1A1, CSNK1D, CSNK1G1, CSNK2A1, CSNK2A2, CSPG4, CSRNP1, CSTF1, CTBS,
CTCF, CTDSP2, CTDSPL, CTDSPL2, CTNNAL1, CTNNB1, CTPS1, CTSB, CTSC, CTSL, CTTNBP2NL, CTU1, CTXN1, CUL1, CUL2, CUL3, CUL5, CUTA, CUX1, CWF19L1, CXADR, CXXC4, CYB5B, CYBRD1, CYFIP1,
CYFIP2, CYLD, CYP26B1, CYP2S1, CYP51A1, CYRIA, CYRIB, CYTH3, DAD1, DAG1, DARS2, DBNDD1, DBNDD2, DBR1, DBT, DCAF1, DCAF10, DCAF11, DCAF12, DCAF13, DCAF16, DCAF8, DCC, DCLRE1B, DCP1A,
DCP2, DCPH1, DCTN4, DCTN5, DCUN1D3, DCUN1D5, DDA1, DDAH1, DDB1, DDHD1, DDHD2, DDOST, DDR1, DDRGK1, DDX17, DDX20, DDX23, DDX24, DDX39B, DDX3X, DDX3Y, DDX42, DDX46, DDX56, DDX59,
DDX6, DECR1, DEDD, DEF8, DEGS1, DEK, DENND1B, DENND2C, DENND4A, DENND5A, DENND5B, DENND6A, DERL1, DFFA, DGCR2, DGCR8, DGKH, DHCR24, DHRS7B, DHTKD1, DHX35, DHX40, DHX9, DIAPH1, DIAPH2,
DIAPH3, DIP2A, DIP2B, DIS3, DIS3L2, DLG1, DLG3, DLG5, DLGAP4, DMTF1, DMXL1, DMXL2, DNAAF2, DNAAF9, DNAJA1, DNAJB6, DNAJB9, DNAJC11, DNAJC13, DNAJC16, DNAJC3, DNAJC5, DNAJC6, DNAL1, DNAL4,
DNM1, DNM1L, DNM2, DNMBP, DNMT1, DNMT3A, DNMT3B, DNPH1, DNTTIP2, DOCK11, DOCK4, DOCK5, DOCK7, DOK4, DOP1A, DOT1L, DPF2, DPP8, DPP9, DPYSL3, DROSHA, DSE, DSEL, DSP, DSTYK,
DTL, DTYMK, DUSP3, DUSP4, DUSP6, DUSP8, DYNC1LI2, DYNLL2, DYNLT1, DYRK1A, ECE1, ECHDC1, ECI2, EDC4, EDEM2, EDEM3, EDRF1, EEF1A1, EEIG1, EFCAB14, EFNA1, EFR3A, EFTUD2, EGFR, EGR1,
EHD1, EHF, EI24, EID1, EID2, EIF1, EIF1AX, EIF2A, EIF2AK3, EIF2S3, EIF3E, EIF3H, EIF3I, EIF3J, EIF3M, EIF4A1, EIF4A2, EIF4E, EIF4ENIF1, EIF4G1, EIF4G2, EIF4G3, EIF5, EIF5B, ELAVL1,
ELF1, ELF2, ELF4, ELK3, ELMO1, ELOVL6, ELP6, EMC4, EMC6, EMC7, EMC8, EML5, EMP2, ENC1, ENPP4, ENPP5, ENSG00000241489, ENSG00000260836, ENSG00000285253, ENSG00000285526, ENSG00000286235, ENTPD1, ENTPD4, ENTREP3, EOGT,
EP300, EP400, EPB41L2, EPB41L3, EPB41L4A, EPC1, EPC2, EPCAM, EPHA7, EPHB4, EPM2AIP1, EPRS1, EPS15, ERAL1, ERBB3, ERBIN, ERC1, ERCC3, ERCC6L2, ERG28, ERGIC1, ERH, ERI2, ERN1, ERO1A,
ERP44, ESRP1, ESRP2, ETNK1, ETS1, ETV1, ETV5, EXD2, EXOSC4, EXOSC6, EXPH5, EXTL3, EYA3, EZR, F2RL1, F3, FAABTP, FADS2, FAF1, FAF2, FAM111B, FAM120A, FAM135A, FAM162A, FAM168A,
FAM168B, FAM169A, FAM171A1, FAM199X, FAM216A, FAM220A, FAM222B, FAM32A, FAM50B, FAM91A1, FANCF, FAR1, FARP2, FARSB, FASTKD2, FASTKD4, FAT1, FBH1, FBN1, FBRSL1, FBXL5, FBXO10, FBXO28, FBXO3, FBXO30,
FBXO34, FBXO42, FBXO45, FBXO48, FBXO5, FBXW11, FBXW2, FBXW7, FCGBP, FEM1B, FEM1C, FGD1, FGF2, FGFR1, FGFR1OP2, FH, FHIP1A, FIGNL1, FKBP14, FKBP1A, FKBP1B, FKBP4, FLII, FLNA, FLNB,
FLNC, FLT1, FMNL2, FNBP1L, FNDC3A, FNDC3B, FOCAD, FOS, FOSB, FOSL2, FOXA1, FOXJ2, FOXJ3, FOXK1, FOXK2, FOXN2, FOXN3, FOXP2, FOXP4, FOXRED1, FOXRED2, FRAS1, FREM2, FRS2, FRYL,
FSCN1, FSTL1, FSTL5, FTO, FUBP1, FUBP3, FUCA1, FXR1, FYRD1, FZD3, FZD5, FZD6, FZD8, G2E3, G3BP1, G3BP2, GABPB1, GALNT1, GALNT10, GALNT2, GALNT3, GANAB, GAPVD1, GARS1, GATAD2A,
GATAD2B, GBA1, GBE1, GBF1, GBP2, GBP3, GCC2, GCN1, GDI1, GDI2, GEMIN5, GEMIN7, GFM2, GGA2, GGA3, GHITM, GID4, GIGYF1, GINM1, GINS2, GIT2, GJA1, GJC1, GLCCI1, GLCE,
GLIPR2, GLOD4, GLRA3, GLS, GLS2, GLUD1, GLYR1, GM2A, GMDS, GMFB, GNA11, GNA13, GNAI1, GNB1, GNB5, GNG12, GNL1, GNL2, GNL3, GNPDA1, GOLGA1, GOLGA3, GOLGA4, GOLGB1, GOLIM4,
GOLPH3L, GOLT1B, GOT2, GPAA1, GPALPP1, GPATCH11, GPATCH2L, GPATCH8, GPCPD1, GPHN, GPI, GPN2, GPR107, GPSM3, GPT2, GPX8, GRAMD1A, GRAMD1B, GRB2, GREB1L, GRHL3, GRHPR, GRIN2B, GRIN2D, GRK3,
GRM5, GRPEL1, GRPEL2, GRWD1, GSK3A, GSKIP, GSPT2, GSTK1, GTF3C2, GTF3C4, GTF3C5, GTSE1, GUCD1, GUCY1A1, GUCY1A2, GUSB, GYS1, H1-0, H2AZ2, H2BC21, H2BC4, H3C1, H3C10, HACD3, HADHB,
HAPSTR1, HARS2, HAUS3, HAUS8, HBP1, HBS1L, HCCS, HCFC2, HCN2, HCN3, HDAC1, HDAC4, HDDC2, HDHD5, HDIP1, HEATR1, HECTD1, HECTD4, HEG1, HELZ2, HERC2, HERPUD1, HEXB, HGF, HIC2,
HIF1A, HIGD2A, HIP1, HIPK1, HIPK2, HIPK3, HIRA, HK1, HLA-DPA1, HMGB2, HMGXB4, HNRNPA0, HNRNPAB, HNRNPC, HNRNPD, HNRNPDL, HNRNPF, HNRNPH1, HNRNPH2, HNRNPH3, HNRNPK, HNRNPL, HNRNPM, HNRNPR, HNRNPUL1,
HNRNPUL2, HOMER1, HOOK3, HOXA11, HPS5, HPS6, HS2ST1, HS3ST1, HS6ST2, HSDL1, HSP90AB1, HSPA1B, HSPA4, HSPA4L, HSPD1, HSPH1, HTATSF1, HUWE1, HYAL2, HYCC2, HYOU1, HYPK, IAH1, IARS1, IBTK,
ID2, ID3, IDE, IDH1, IER2, IER3IP1, IER5, IER5L, IFI30, IFIT1, IFIT5, IFRD1, IFT80, IGF1R, IGF2R, IGSF3, IGSF8, IKBIP, IKZF5, IL11, IL13RA1, IL17RB, IL18R1, IL6ST, ILRUN,
IMMP1L, INHBB, INO80, INO80D, INPP5F, INPPL1, INSIG1, INSIG2, INSR, INTS10, INTS13, INTS14, INTS15, INTS3, INTS6L, INTS7, INTU, IP6K1, IPMK, IPO13, IPO5, IPO7, IPO8, IPPK, IQGAP1,
IQGAP2, IQSEC2, IRF2BP2, IRF2BPL, IRF4, IRF9, IRS2, ISCU, ISG20L2, ITCH, ITFG1, ITGA6, ITGAV, ITGB2, ITGB4, ITGB5, ITGB8, ITM2B, ITM2C, ITPK1, ITPKB, ITPR1, ITPR3, ITPRIP, ITPRIPL1,
ITSN2, IVNS1ABP, JADE1, JADE2, JAG1, JAG2, JAK1, JAKMIP2, JARID2, JAZF1, JKAMP, JMY, JPT2, JUN, JUNB, KANSL1, KANSL2, KANSL3, KAT6A, KBTBD2, KBTBD6, KBTBD7, KCNG3, KCNJ2, KCNK1,
KCNMA1, KCTD12, KCTD3, KDM2A, KDM3B, KDM4A, KDM5B, KDM5C, KDM6B, KDM7A, KDSR, KHSRP, KIAA0513, KIAA1217, KIF13A, KIF1A, KIF1B, KIF1C, KIF23, KIF2A, KIF3B, KIF5B, KIF5C, KIFC1, KLF10,
KLF11, KLF12, KLF3, KLF5, KLF9, KLHDC10, KLHDC3, KLHL11, KLHL12, KLHL13, KLHL23, KLHL24, KLHL28, KLHL36, KLHL5, KLHL8, KMT2D, KPNA1, KPNA3, KPNA5, KRAS, KREMEN1, KRT19, KTI12, KTN1,
KYAT1, KYAT3, KYNU, L3MBTL2, LAMA3, LAMA5, LAMB2, LAMP2, LANCL1, LAPTM4A, LAPTM4B, LARGE1, LARP1, LARP4, LARP4B, LARP7, LARS2, LASP1, LCOR, LCORL, LCP1, LDB1, LDLR, LDLRAD3, LETMD1,
LGALS3BP, LHFPL2, LIMA1, LIMK1, LIN52, LIN7C, LIPT1, LMAN2L, LMBR1, LMBRD2, LMF2, LMNB1, LMNB2, LMO4, LMTK2, LNPEP, LOC128125816, LOC128125822, LOXL2, LPCAT3, LPCAT4, LPGAT1, LPIN1, LPP, LRATD2,
LRCH1, LRFN4, LRP1, LRP10, LRP11, LRP12, LRP6, LRPPRC, LRR1, LRRC8A, LRRC8B, LRRC8D, LRRFIP1, LSG1, LSM12, LSM14A, LSM14B, LSM8, LSS, LTN1, LTV1, LUC7L2, LUC7L3, LUZP1, LYN,
LYRM7, LYSMD1, LYSMD3, MAB21L1, MAD2L1BP, MAEA, MAGI3, MAK16, MALSU1, MAN1A1, MAN1A2, MAP1B, MAP2K1, MAP2K7, MAP3K1, MAP3K13, MAP3K3, MAP3K4, MAP3K7, MAP4K3, MAP4K4, MAP7, MAPK1, MAPK14, MAPK1IP1L,
MAPK6, MAPK8, MAPK9, MAPKAPK2, MAPRE1, MAPRE3, MARCHF6, MARF1, MARK1, MARK3, MARS1, MAST3, MAST4, MAT2B, MAZ, MB21D2, MBD1, MBD6, MBIP, MBNL2, MBP, MBTPS1, MBTPS2, MCCC1, MCFD2,
MCM4, MCTP1, MCTS1, MDC1, MDH1, MDM4, MDN1, ME2, MECOM, MED12, MED13L, MED17, MED20, MED23, MED25, MED28, MED29, MED6, MEF2A, MEGF8, MEGF9, MESD, MET, METAP1, METTL14,
METTL2A, METTL9, MEX3B, MFAP1, MFAP3L, MFHAS1, MFN1, MFN2, MGA, MGAT2, MGAT4A, MGAT4B, MGAT5, MIA3, MICAL3, MICOS10, MID1, MIDEAS, MIER1, MIER3, MIGA1, MIGA2, MIMS1, MINDY2, MINK1,
MIOS, MISO1, MKLN1, MKRN1, MLF2, MLLT1, MLLT10, MLLT6, MLXIP, MMAA, MMAB, MMP15, MMS22L, MNT, MOGS, MON1B, MON2, MORF4L2, MOV10, MPC2, MPHOSPH10, MPHOSPH8, MPHOSPH9, MPLKIP, MPP2,
MPPED1, MPRIP, MPV17L2, MPZL1, MRFAP1, MRFAP1L1, MRPL10, MRPL20, MRPL3, MRPL4, MRPL42, MRPL44, MRPL9, MRPS18B, MRPS23, MRPS30, MRPS35, MRRF, MRS2, MRTFB, MSANTD3, MSANTD7, MSI2, MSL1, MSL2,
MSRB2, MT-ND3, MTCH1, MTCH2, MTCL2, MTDH, MTF1, MTF2, MTFMT, MTHFD1, MTHFR, MTMR12, MTMR9, MTNAP1, MTO1, MTOR, MTRR, MTURN, MTUS1, MTX1, MTX3, MVK, MXD1, MXI1, MYB,
MYBBP1A, MYCBP2, MYH10, MYH9, MYL12A, MYL12B, MYNN, MYO10, MYO18A, MYO5A, MYO9A, MYOF, N4BP2, NAA15, NAA25, NAA30, NAA50, NAA60, NAA80, NAB1, NACA, NACC1, NACC2, NADK, NAP1L1,
NAPEPLD, NARS1, NASP, NAV1, NAV2, NBN, NBPF12, NCAM2, NCBP2, NCBP3, NCDN, NCKAP1, NCKIPSD, NCOA1, NCOA2, NCOA4, NCOA5, NCOA6, NCOA7, NCOR1, NCOR2, NDE1, NDEL1, NDFIP1, NDFIP2,
NDRG1, NDRG4, NDUFB6, NDUFS4, NDUFS8, NECAP1, NEDD1, NEDD4L, NEK6, NEK7, NELL2, NEMF, NEO1, NET1, NETO2, NF1, NF2, NFAT5, NFATC3, NFE2L1, NFE2L2, NFIA, NFIB, NFIX, NFKB1,
NFYA, NFYB, NGDN, NHEJ1, NHSL3, NID1, NIFK, NIN, NIPA1, NIPA2, NIPBL, NKRF, NKTR, NLK, NME1-NME2, NMT1, NOC3L, NOCT, NOL11, NOL9, NONO, NOP14, NOP2, NOP56, NOP9,
NOTCH2, NOTCH3, NPC2, NPEPPS, NPLOC4, NPTN, NR1D2, NR2C1, NR3C1, NR4A1, NRAS, NRBP1, NRDE2, NRIP1, NRM, NRP1, NRROS, NSD1, NSD3, NSF, NSMCE3, NSUN3, NT5DC2, NTPCR, NTRK2,
NUDT11, NUDT16, NUDT21, NUDT3, NUDT5, NUMA1, NUP153, NUP155, NUP160, NUP188, NUP210, NUP35, NUP50, NUP62, NUP88, NUP98, NUTF2, NXF1, NYAP2, OAS2, OAT, OAZ1, OBI1, OCIAD2, ODF2,
OGA, OGDH, OGFRL1, OLFM1, OPA3, ORC2, ORMDL1, OS9, OSBP, OSBPL10, OSBPL8, OSGIN2, OSMR, OTUD3, OTUD6B, OTULIN, OTX1, OXA1L, P4HB, PACC1, PACSIN2, PAG1, PAICS, PAIP2, PAIP2B,
PAK1, PAK2, PALB2, PALLD, PALS1, PAM, PAN3, PANK1, PANK2, PANX1, PAPOLA, PAPOLG, PARK7, PARP14, PATL1, PAWR, PAXBP1, PBRM1, PBXIP1, PC, PCBD1, PCBP1, PCBP2, PCDH1, PCDH18

microRNA: hsa-miR-26a-5p
